Organism: Homo sapiens
Source: Enrichr library ProteomicsDB 2020
Set type: proteins with high abundance in a cell line or tissue by mass spectrometry
Resource: https://www.proteomicsdb.org/

Genes (639):
ABCB6, ABCC4, ABHD16A, ABHD5, ABI1, ACE, ACOT8, ACTN1, ACTR1A, ADAM10, ADAT1, ADCY6, ADD1, ADD3, AFAP1, AFP, AGPAT1, AHDC1, AIF1, ALAD, ALOX12, ANK1, ANO10, ANO6, APAF1,
APBA2, APOA1, APOBR, APOC2, APOC3, APP, APPL1, APPL2, ARAP1, ARF5, ARHGAP1, ARHGAP18, ARHGAP25, ARHGAP39, ARHGAP4, ARHGAP45, ARHGAP6, ARHGEF1, ARHGEF18, ARHGEF6, ARPC2, ARPC3, ARRB1, ASAP1, ASAP2,
ATE1, ATG12, ATL1, ATP11B, ATP2A3, ATP5F1E, ATP5PD, ATP6V1G1, ATP8A1, ATP9B, AZU1, BACH1, BANK1, BARD1, BCAP29, BCOR, BIN1, BIN2, BPI, BTN3A3, C19orf25, C1R, C2CD2L, C2orf76, C3,
C4orf36, C9, CA13, CA2, CAMK1, CAP1, CAPZB, CASP1, CASP10, CASP6, CASP9, CASS4, CAST, CASZ1, CBFA2T2, CBX1, CCL5, CD14, CD2, CD36, CD3D, CD4, CD40LG, CD47, CD5,
CD55, CD6, CD69, CD84, CD9, CDC42SE1, CDK3, CEACAM8, CEBPB, CES1, CFB, CFH, CHKB, CHMP6, CHSY1, CHUK, CLDN5, CLEC1B, CLTA, CLTB, CLU, CMIP, CMTM5, CNPY3, CNST,
CORO1C, COTL1, COX4I1, COX7B, CP, CPPED1, CRLF3, CSPP1, CSRP1, CSTA, CTBS, CTCF, CTDSPL, CTSG, CTSS, CTSW, CXCL12, CXCR4, CYB5R1, CYFIP1, CYP20A1, CYRIB, DAAM1, DBNL, DCK,
DCTN1, DENND3, DFFB, DGKQ, DIAPH1, DNM1L, DOCK11, DOK2, DOK3, DPP7, DPP8, DPY19L1, DPYD, DUSP22, DUSP3, EFNB1, EFR3A, EGF, EHD3, EIF4E3, EMB, EMILIN1, EML3, ENDOD1, EPC1,
EPDR1, ESAM, EVI5, EVI5L, EVL, EXOC3L4, EXOC7, EXOC8, F11R, F13A1, F5, FAAP100, FAM133B, FBXO11, FCER1G, FCN1, FERMT3, FGA, FGB, FGG, FHL1, FHOD1, FN1, FN3K, FN3KRP,
FRMD4B, FYN, GALC, GALNT1, GAS2L1, GAS7, GBP4, GGPS1, GGT1, GIMAP1, GIMAP4, GIMAP8, GIT1, GLIPR2, GLOD4, GLUD1, GLYR1, GMEB1, GMFG, GNA13, GNA14, GNAQ, GNAZ, GNG10, GNG11,
GNLY, GP1BA, GP1BB, GP5, GP6, GP9, GPD2, GPSM3, GPX1, GRAP2, GRB2, GRK3, GRK5, GRK6, GSDMD, GTF2IRD1, GUCY1B1, GUSB, GYPC, GZMM, HABP2, HAUS2, HBB, HBD, HCK,
HDAC7, HEBP2, HINT3, HK1, HK3, HMGN4, HNMT, HOMER2, HOOK3, HP, HP1BP3, HPSE, HRG, HSP90AA4P, HYI, ICAM2, IDUA, IKBKB, IL17RA, ILK, IMPA1, INF2, ING3, INPP4A, IQGAP2,
ITGA2, ITGA2B, ITGAL, ITGAM, ITGB1, ITGB3, ITGB8, ITPR1, JAM3, KBTBD11, KCTD10, KCTD12, KDM6A, KIAA0513, KIF13B, KLF13, KNG1, LAIR1, LAMTOR2, LARP6, LATS1, LCP2, LEPROT, LGALSL, LHFPL2,
LIMS1, LMTK2, LNPK, LOXL3, LRBA, LRRC8D, LRRFIP2, LRTM3, LTBP1, LY6G6F, LYN, LYZ, LZIC, M6PR, MADD, MAN2B2, MAN2C1, MANF, MANSC1, MAOB, MAP4K2, MAP4K5, MAPKAPK3, MAPRE2, MBOAT2,
MCTP1, MCU, MECP2, MFSD1, MGLL, MIB1, MICU1, MLEC, MLKL, MLST8, MMRN1, MNDA, MOB3C, MON2, MOSPD2, MPIG6B, MPO, MPP1, MSN, MSRA, MTSS1, MYL9, MYLK, MYO18A, MYO1F,
NAIP, NBEAL2, NCK2, NDUFB7, NID1, NID2, NIPSNAP3A, NKAP, NLRX1, NMRK1, NRGN, ORAI1, P2RX4, PADI4, PANX1, PARVB, PCSK6, PCTP, PCYOX1L, PDE3A, PDE5A, PDIA5, PDK1, PECAM1, PF4,
PF4V1, PGM1, PGM2, PHF12, PHF21A, PHYKPL, PI4KA, PIK3CG, PIN4, PIP4K2A, PIP4K2B, PIP5K1C, PITPNC1, PITPNM1, PITPNM2, PKHD1L1, PLA2G12A, PLAC8, PLCB2, PLEK, PLG, PLXDC2, PLXNA2, PLXNA4, PNKD,
PNMA2, POLI, POTEJ, PPBP, PPCDC, PPM1A, PPP1R14A, PPP1R21, PPP1R3D, PPP3CC, PPTC7, PRAM1, PRCP, PRF1, PRKACB, PRKAR1A, PRKAR2B, PRKCA, PRKG1, PRNP, PROS1, PSTPIP1, PSTPIP2, PTGS1, PTK2,
PTP4A2, PTPN12, PTPRA, PTPRC, PTPRJ, PURB, PYURF, RAB1A, RAB27B, RAB32, RAB33A, RAB37, RAB38, RAB3C, RAB44, RAB4A, RAB6B, RAB8A, RAP1B, RAP1GAP2, RAP2A, RAP2B, RAPGEF2, RARRES2, RASA3,
RASGRP2, RCHY1, RDH11, RENBP, REST, RGCC, RGL2, RGS10, RGS19, RHOF, RIN3, RIT1, RNASE2, RNF167, RNF41, RNH1, ROCK1, ROCK2, RP2, RRAGA, RSU1, RTN2, S100A12, S100A4, S100A8,
S100A9, SACM1L, SAMHD1, SAPCD2, SAV1, SCARF1, SCRN2, SELENOP, SELP, SENP6, SEPTIN5, SEPTIN7, SERPINA1, SERPINB1, SERPINB10, SERPINB2, SERPINB6, SERPINE1, SERPINE2, SERPINF1, SFXN5, SGK3, SGSH, SH3BGRL, SH3BGRL2,
SIGIRR, SIK2, SKAP1, SKAP2, SLC27A1, SLC2A3, SLC44A1, SLC9A9, SLFN14, SLMAP, SNAP23, SNCA, SNTB1, SNX14, SNX27, SNX30, SORT1, SPARC, SPTB, SPTBN4, SRC, SREBF2, SRGN, ST3GAL6, STARD13,
STAT5B, STIM1, STK10, STK24, STK38, STK39, STK4, STOM, STRN, STX11, STX7, STXBP2, STXBP5, SUDS3, SULT1A1, SUN2, SYK, SYTL1, SYTL4, TADA3, TAGLN3, TAOK1, TAOK3, TAPBPL, TBC1D1,
TBC1D13, TBC1D20, TBC1D23, TBX3, TBXAS1, TC2N, TCIRG1, TECPR1, TEX2, TF, TFPI, TGFB1, THBS1, THTPA, TIMP1, TIPE2, TLN1, TLR2, TMBIM1, TMED4, TMEM109, TMEM192, TMEM40, TMEM65, TMEM87B,
TMOD3, TMPPE, TNFSF13B, TNRC18, TNRC6C, TPCN1, TPM1, TPM2, TPM4, TPST2, TRAF3IP3, TRAF6, TRAPPC12, TREML1, TRERF1, TRIM58, TSC22D4, TSPAN14, TSPAN15, TSPAN9, TTC21B, TTC7B, TTR, TUBA8, TUBB1,
TWF2, TXNIP, TYMP, TYROBP, UBA7, UBASH3B, UBE2D3, UBE2H, UBE2Q1, UBP1, UBXN6, ULK3, UNC13D, UROS, USP24, USP40, VAMP4, VASP, VAV3, VCAN, VCL, VEZF1, VPS13A, VPS13C, VPS18,
VPS26B, VPS36, VPS4B, VTN, VWA5A, VWF, WAS, WBP2, WDFY3, WDR37, WDR44, YWHAH, ZBTB2, ZYX

Gene list: Hematopoietic PBMC BTO:0001008 879101114 replicate03-1
